# positive regulation of protein localization to lysosome

Organism: Mus musculus
Source: Gene Ontology annotations
Aspect: biological process
Evidence codes: IEA electronic annotation; ISO sequence orthology; ISS sequence or structural similarity

Any process that activates or increases the frequency, rate or extent of protein localization to lysosome.

Genes annotated directly (6):
- Gpr137b (G protein-coupled receptor 137B): involved in, ISS; ISO
- Lamtor1 (late endosomal/lysosomal adaptor, MAPK and MTOR activator 1): involved in, IEA; ISO
- Meak7 (MTOR associated protein, eak-7 homolog): involved in, ISS; IEA; ISO
- Nmt1 (N-myristoyltransferase 1): acts upstream of or within, ISO
- Ube3a (ubiquitin protein ligase E3A): acts upstream of or within, ISO
- Zdhhc3 (zinc finger, DHHC domain containing 3): acts upstream of or within, ISO

Identifier: GO:0150032
Parent terms: is a regulation of protein localization to lysosome; is a positive regulation of protein localization
Regulates: positively regulates protein localization to lysosome
